Compound: glutamic acid
Species: Rattus norvegicus
Database: DrugCentral

Targets (16):
- Grik2 (glutamate ionotropic receptor kainate type subunit 2): pKi 5.48; ion channel
- Gria2 (glutamate ionotropic receptor AMPA type subunit 2): pKi 6.55; ion channel
- Grm8 (glutamate metabotropic receptor 8): pKi 5.47; gpcr
- Grm4 (glutamate metabotropic receptor 4): pEC50 4.92; gpcr
- Gria3 (glutamate ionotropic receptor AMPA type subunit 3): pEC50 4; ion channel
- Grin1 (glutamate ionotropic receptor NMDA type subunit 1): pEC50 5.54; ion channel
- Slc1a6 (solute carrier family 1 member 6): pIC50 4.89; transporter
- Gria4 (glutamate ionotropic receptor AMPA type subunit 4): pEC50 4.77; ion channel
- Grik1 (glutamate ionotropic receptor kainate type subunit 1): pKi 6.85; ion channel
- Grm5 (glutamate metabotropic receptor 5): pEC50 5.36; gpcr
- Grm1 (glutamate metabotropic receptor 1): pEC50 5; gpcr
- Grm3 (glutamate metabotropic receptor 3): pEC50 5.52; gpcr
- Grm6 (glutamate metabotropic receptor 6): pEC50 4.8; gpcr
- Gria1 (glutamate ionotropic receptor AMPA type subunit 1): pEC50 4.46; ion channel
- Grik3 (glutamate ionotropic receptor kainate type subunit 3): pKi 6.31; ion channel
- Grm2 (glutamate metabotropic receptor 2): pEC50 5.4; gpcr
